# COL1A2

Organism: Homo sapiens
Source: Harmonizome dataset Pathway Commons Protein-Protein Interactions
Set type: interacting protein
Association: protein-protein associations from low-throughput or high-throughput protein-protein interaction data
Measurement: association by data aggregation

collagen, type I, alpha 2. This gene encodes the pro-alpha2 chain of type I collagen whose triple helix comprises two alpha1 chains and one alpha2 chain. Type I is a fibril-forming collagen found in most connective tissues and is abundant in bone, cornea, dermis and tendon. Mutations in this gene are associated with osteogenesis imperfecta types I-IV, Ehlers-Danlos syndrome type VIIB, recessive Ehlers-Danlos syndrome Classical type, idiopathic osteoporosis, and atypical Marfan syndrome. Symptoms associated with mutations in this gene, however, tend to be less severe than mutations in the gene for the alpha1 chain of type I collagen (COL1A1) reflecting the different role of alpha2 chains in matrix integrity. Three transcripts, resulting from the use of alternate polyadenylation signals, have been identified for this gene. [provided by R. Dalgleish, Feb 2008] (NCBI Entrez Gene Database, 1278)

Genes (49):
- ADAMTS14 (ADAM metallopeptidase with thrombospondin type 1 motif 14)
- ADAMTS2 (ADAM metallopeptidase with thrombospondin type 1 motif 2)
- ADAMTS3 (ADAM metallopeptidase with thrombospondin type 1 motif 3)
- APP (amyloid beta precursor protein)
- BGN (biglycan)
- BMP1 (bone morphogenetic protein 1)
- CD36 (CD36 molecule (CD36 blood group))
- CD44 (CD44 molecule (IN blood group))
- CD93 (CD93 molecule)
- COL1A1 (collagen type I alpha 1 chain)
- COL5A1 (collagen type V alpha 1 chain)
- COL5A3 (collagen type V alpha 3 chain)
- COLGALT1 (collagen beta(1-O)galactosyltransferase 1)
- COLGALT2 (collagen beta(1-O)galactosyltransferase 2)
- CRTAP (cartilage associated protein)
- DCN (decorin)
- FN1 (fibronectin 1)
- FYN (FYN proto-oncogene, Src family tyrosine kinase)
- ITGA2 (integrin subunit alpha 2)
- ITGA2B (integrin subunit alpha 2b)
- ITGAV (integrin subunit alpha V)
- ITGB3 (integrin subunit beta 3)
- LIG4 (DNA ligase 4)
- LOX (lysyl oxidase)
- LUM (lumican)
- MMP9 (matrix metallopeptidase 9)
- MYOC (myocilin)
- P3H1 (prolyl 3-hydroxylase 1)
- P3H2 (prolyl 3-hydroxylase 2)
- P3H3 (prolyl 3-hydroxylase 3)
- P4HB (prolyl 4-hydroxylase subunit beta)
- PAN2 (poly(A) specific ribonuclease subunit PAN2)
- PCOLCE (procollagen C-endopeptidase enhancer)
- PCOLCE2 (procollagen C-endopeptidase enhancer 2)
- PDGFA (platelet derived growth factor subunit A)
- PDGFB (platelet derived growth factor subunit B)
- PLOD1 (procollagen-lysine,2-oxoglutarate 5-dioxygenase 1)
- PLOD2 (procollagen-lysine,2-oxoglutarate 5-dioxygenase 2)
- PLOD3 (procollagen-lysine,2-oxoglutarate 5-dioxygenase 3)
- PPIB (peptidylprolyl isomerase B)
- PXN (paxillin)
- SHBG (sex hormone binding globulin)
- SPARC (secreted protein acidic and cysteine rich)
- TGFBI (transforming growth factor beta induced)
- TLL1 (tolloid like 1)
- TLL2 (tolloid like 2)
- UBC (ubiquitin C)
- VWF (von Willebrand factor)
- ZNF16 (zinc finger protein 16)

Link: http://www.ncbi.nlm.nih.gov/gene/1278
